Lepr, Blood
Mus musculus, singleCellBase

Papers: The bone marrow microenvironment at single-cell resolution
Tissue: Blood

Markers, PMID 30971824 (1):
- Lepr (leptin receptor)
